# pemetrexed

Organism: Homo sapiens
Source: Harmonizome dataset GeneRIF Biological Term Annotations
Set type: biological term
Association: gene-biological term associations from literature-supported statements describing functions of genes
Measurement: association by literature curation

Genes (12):
- SLC46A1 (solute carrier family 46 member 1)
- SLC22A8 (solute carrier family 22 member 8)
- NME1 (NME/NM23 nucleoside diphosphate kinase 1)
- TP53 (tumor protein p53)
- UNG (uracil DNA glycosylase)
- EML4 (EMAP like 4)
- EGFR (epidermal growth factor receptor)
- NR3C1 (nuclear receptor subfamily 3 group C member 1)
- LCN2 (lipocalin 2)
- TYMS (thymidylate synthetase)
- ALK (ALK receptor tyrosine kinase)
- ERCC1 (ERCC excision repair 1, endonuclease non-catalytic subunit)
